ZNF707 (zinc finger protein 707)
Homo sapiens, ChEA3 tissue library, endocrine glands

Content: genes co-expressed with the factor in samples of this tissue

Co-expressed genes (300):
RP11-402K9.1, FABP2, SLC2A6, KBTBD12, TBC1D10B, SKA1, ENTREP3, LRRC36, NIP7, AMER2, TOP1, CCDC51, DAND5, AMN1, ZNF835, MTATP6P2, PDILT, RP11-745A24.2, ZDHHC12, C4BPA, PLPP2, DCC, CHRM2, RP11-606M12.1, UTS2B,
KCNC2, AKR1B10, SEZ6, CTD-2301A4.1, RP11-560G2.2, ZNF584, CYP4F22, ADGRG4, TBPL2, RP11-69M1.3, ALDH8A1, MTX1, CACNA1G, RP11-280O24.3, TACR2, GGTA1P, NIBAN3, GPR12, GCC1, RP11-522B15.6, RP11-254B13.4, NUCLEOLINP1, RNASEH2C, AC004953.1, GABRA3,
TBP, GADD45G, TP53AIP1, LYSET, RP11-713H12.1, ASMT, KRT26, FAM174C, CDKL4, PDE6B, KIRREL2, TLR6, OR4L1, MTCO1P14, AC006499.6, SERPINB13, RP11-577H5.5, UGT1A4, MTND2P31, KARS1P3, MTCO1P11, RP5-1121H13.1, CYP4F30P, CNOT11, GP5,
HINFP, NAT16, ZNF699, CSMD1, SRPK3, CTC-512J14.7, THEMIS, FPR2, B9D1, TREX1, RASGRP4, MTND4LP30, CHAD, SLC61A1, CCDC15, CTB-50L17.14, DHRS7B, ZNF425, PPP1R14A, MYB, CASK, LSM6, PIGW, RPL21P18, HNRNPA1P40,
DUXAP7, ZNF362, ADD2, PPIL4, VMAC, RP11-209A2.1, TBC1D27P, HNRNPA1P3, ATRIP, CAPN12, KLRG1, RPL7AP14, CA14, SRRD, RP11-382D8.5, AP006285.1, AP006285.2, RP11-452N17.1, ZNF18, CHL1, WIZ, MTND6P3, RNFT2, RP11-343C2.9, GRIA3,
ELMOD1, RP4-775C13.1, CTD-3088G3.8, MSANTD1, GPR173, NEK10, RP11-730A19.5, GOLGA6L22, SEC14L3, NAALADL2, TRAPPC4, NDUFA8, MRPL24, ZNF492, CD2BP2, RP11-93O17.2, CEACAM5, SYT9, MICOS13, PMP2, TFIP11, EEF1AKMT3, WASL, COMMD1, TIMM50,
MFN1, TUBBP1, CD180, HOATZ, SLC6A14, GFRAL, WASH2P, DNM1, NCDN, P4HA3, RP5-1063M23.3, BNIPL, C11orf98, VDAC2, KBTBD2, KARS1, DNASE1L3, SLC13A5, ZNF90P1, SLC23A3, SLC38A9, CACNA1F, MRPS9, NEK5, MED14,
MTCO2P12, ZNF333, HMGB1P8, CTD-2206N4.4, ATP1B4, CEP44, BRICD5, ANKLE2, SCML4, AC005154.7, ELOCP33, USP38, TMPRSS3, OAS1, GMEB1, MCPH1, PLAC8, THAP6, B3GNT4, MYT1L, CRABP2, EIF4A3, FST, CCDC157, PITPNA,
DECR2, RND1, SCHIP1, NFKB1, SAMD15, AC012454.4, DHX29, RP11-404O13.4, RP11-475C16.1, MRPL14, ZNF414, ZNF321P, VNN2, BPIFB1, FAM180A, ZNF788P, SARDH, TMA7, ZNF404, MAST3, ASAH2B, CHEK2, ZNF215, CYC1, AGBL3,
DCAKD, SOX11, RP11-302B13.5, CCDC167, RP11-386I23.1, INPP5F, RIMKLA, MRE11, MYOZ3, RPL29P19, PHKG2, CTD-2184D3.1, RP11-1348G14.1, COMMD9, ZNF561, CROCCP3, DGKB, SFXN5, HFE, EFNA1, DUSP19, MTCO1P40, ZNF283, PDCD6IPP2, TMEM105,
TNFRSF17, TNIP3, CACNB4, ZNF595, AURKAIP1, LYRM7, UPK3BL1, VIPR2, DCD, ABHD18, TRPM8, PAQR8, CRYM, WDR89, TJAP1, RBM41, TMEM143, PCDHGA6, RP11-286N22.8, PPP3CA, CNTNAP3B, ZNF280B, AC016582.2, AMPD3, ACAA2,
GART, DAAM1, ARSB, CCNI2, PRORSD1P, RRAS, RTL8C, ARMH4, SEC61G, RPS3AP46, RP11-503N18.5, TP53I13, COMMD3, RP11-353H3.1, ACTG1P17, KRABD5, NR5A2, COX17, DAMA-236L13.20, MED19, GABRB3, KLF4, KLF2P4, DDX19A, UBE2D4
